Overlap Connective Tissue Disease
Homo sapiens, Harmonizome dataset DisGeNET Gene-Disease Associations

Link: https://www.disgenet.org/browser/0/1/0/C1858556
Set type: disease
Association: gene-disease associations curated from genetic association studies
Measurement: genetic association by data aggregation from genome-wide association and other genetic association studies

Genes (34):
ABCB4, AHR, ANK1, ANKH, AR, ARSB, CALCR, CNR1, COL1A1, CRK, CTNNB1, CYP1B1, DKK1, EPAS1, F2R, FBN1, FERMT2, FGF21, FGFR1, HIF1A, LEP, LRP5, MBTPS1, NEGR1, PGR,
S1PR3, SIRT1, SLIT3, SMURF1, SMURF2, SOST, TPO, WNT11, WNT3
